# infantile myofibromatosis

Organism: Homo sapiens
Source: GenCC gene-disease validity submissions

Genes (2):
- PDGFRB (platelet derived growth factor receptor beta): supportive (autosomal dominant, Orphanet) PMID:23731537 PMID:23731542
- NOTCH3 (notch receptor 3): supportive (autosomal dominant, Orphanet) PMID:23731542

Identifier: MONDO:0016824
